Myoclonic status epilepticus
Homo sapiens, Human Phenotype Ontology gene annotations

A type of motor status epilepticus with repeating bilateral sudden brief (less than 100 ms) involuntary single or multiple contraction of muscles or muscle groups of variable topography.

Identifier: HP:0032667
Parent terms: is a Status epilepticus with prominent motor symptoms

Genes with this phenotype in their diseases (7):
- ASAH1 (N-acylsphingosine amidohydrolase 1): Spinal muscular atrophy-progressive myoclonic epilepsy syndrome (ORPHA:2590, occasional)
- DNM1L (dynamin 1L): encephalopathy, lethal, due to defective mitochondrial peroxisomal fission 1 (OMIM:614388, 1/1)
- FBXO28 (F-box protein 28): developmental and epileptic encephalopathy 100 (OMIM:619777, 1/9)
- GOSR2 (golgi SNAP receptor complex member 2): progressive myoclonic epilepsy type 6 (OMIM:614018, 1/6)
- KCTD7 (potassium channel tetramerization domain containing 7): progressive myoclonic epilepsy type 3 (OMIM:611726, 1/3)
- OPA1 (OPA1 mitochondrial dynamin like GTPase): mitochondrial DNA depletion syndrome 14 (OMIM:621481, 1/1)
- SLC1A2 (solute carrier family 1 member 2): developmental and epileptic encephalopathy, 41 (OMIM:617105, 2/3)
